nik
Homo sapiens, Harmonizome dataset GeneRIF Biological Term Annotations

Catalysis of the phosphorylation of the alpha or beta subunit of the inhibitor of kappaB kinase complex (IKK). (Gene Ontology, GO_0004704)

Set type: biological term
Association: gene-biological term associations from literature-supported statements describing functions of genes
Measurement: association by literature curation

Genes (19):
- MALT1 (MALT1 paracaspase)
- TRAF3 (TNF receptor associated factor 3)
- NFKB1 (nuclear factor kappa B subunit 1)
- TRAPPC9 (trafficking protein particle complex subunit 9)
- CD28 (CD28 molecule)
- BIRC3 (baculoviral IAP repeat containing 3)
- TBK1 (TANK binding kinase 1)
- IKBKB (inhibitor of nuclear factor kappa B kinase subunit beta)
- TNFSF14 (TNF superfamily member 14)
- BCL10 (BCL10 immune signaling adaptor)
- CHUK (component of inhibitor of nuclear factor kappa B kinase complex)
- NFKB2 (nuclear factor kappa B subunit 2)
- TRAF2 (TNF receptor associated factor 2)
- TNF (tumor necrosis factor)
- APPL1 (adaptor protein, phosphotyrosine interacting with PH domain and leucine zipper 1)
- MAP3K14 (mitogen-activated protein kinase kinase kinase 14)
- STAT3 (signal transducer and activator of transcription 3)
- MINK1 (misshapen like kinase 1)
- RELA (RELA proto-oncogene, NF-kB subunit)
